Disease: Tn polyagglutination syndrome
Species: Homo sapiens
Database: Rat Genome Database disease ontology annotations
Description: A hematopoietic system disease that is characterized by red blood cells that agglutinate upon exposure to almost all human sera, but not to autologous serum or the sera of newborns and has material basis in somatic mutation in the C1GALT1C1 gene on chromosome Xq24.
Identifier: DOID:0080520
Synonyms: Galactosyltransferase Deficiency; POLYAGGLUTINABLE ERYTHROCYTE SYNDROME; TN POLYAGGLUTINATION SYNDROME, SOMATIC; TNPS; Tn Syndrome
Parent terms: is a syndrome; is a polyagglutination
Evidence codes: EXP inferred from experiment; IAGP association of genotype and phenotype

Genes annotated directly (1):
- C1GALT1C1 (C1GALT1 specific chaperone 1): EXP from CTD; IAGP from OMIM
